Organism: Sus scrofa
Source: Gene Ontology annotations
Aspect: biological process
Evidence codes: IEA electronic annotation

Genes annotated directly (1):
- ERN1 (endoplasmic reticulum to nucleus signaling 1): involved in, IEA

Further genes annotated to more specific terms (6):
CELA2, CTSD, IDE, P4HB, PCSK1, SLC30A8

GO term: insulin metabolic process
The chemical reactions and pathways involving insulin.
Identifier: GO:1901142
Synonyms: insulin metabolism
Parent terms: is a protein metabolic process
Child terms with annotated genes: insulin processing (3); insulin catabolic process (3)
